Organism: Homo sapiens
Source: miEAA, MNDR precursor

microRNAs (82):
hsa-mir-380 hsa-mir-93 hsa-mir-22 hsa-mir-127 hsa-mir-17 hsa-mir-99a hsa-mir-143 hsa-mir-325 hsa-mir-188 hsa-mir-10b hsa-mir-1-1 hsa-mir-200b hsa-mir-145 hsa-mir-520d hsa-mir-96 hsa-mir-639 hsa-mir-155 hsa-mir-646 hsa-mir-20b hsa-mir-202 hsa-mir-451a hsa-mir-601 hsa-mir-649 hsa-mir-223 hsa-mir-133b
hsa-mir-30e hsa-mir-130b hsa-mir-222 hsa-mir-199b hsa-mir-940 hsa-mir-15a hsa-mir-23b hsa-mir-1247 hsa-mir-221 hsa-mir-192 hsa-mir-613 hsa-mir-146a hsa-mir-644a hsa-mir-224 hsa-mir-100 hsa-mir-520b hsa-mir-424 hsa-mir-542 hsa-mir-16-1 hsa-mir-9-1 hsa-mir-203a hsa-mir-103a-1 hsa-mir-126 hsa-mir-186 hsa-mir-10a
hsa-mir-183 hsa-mir-26b hsa-mir-137 hsa-mir-125b-1 hsa-mir-34a hsa-mir-204 hsa-mir-144 hsa-mir-26a-1 hsa-mir-141 hsa-mir-29c hsa-mir-200a hsa-mir-302b hsa-mir-23a hsa-mir-200c hsa-mir-19a hsa-mir-21 hsa-mir-373 hsa-mir-135b hsa-mir-185 hsa-mir-1236 hsa-mir-429 hsa-mir-214 hsa-mir-374a hsa-mir-495 hsa-mir-18a
hsa-mir-493 hsa-mir-3658 hsa-mir-195 hsa-mir-4295 hsa-mir-205 hsa-mir-133a-1 hsa-mir-182

microRNA set: Bladder cancer
